# osteogenesis imperfecta type 20

Organism: Drosophila melanogaster
Source: Alliance of Genome Resources disease annotations
Evidence codes: IEA electronic annotation

An osteogenesis imperfecta characterized by osteopenia, skeletal deformity, and both healed and new fractures on radiography that has material basis in homozygous or compound heterozygous mutation in MESD on chromosome 15q25.1.

Associated genes (1):
- boca (boca): implicated via orthology, IEA based on MESD (Hsa)

Identifier: DOID:0111849
Synonyms: MESD-RELATED CONDITION; OI20; osteogenesis imperfecta type XX
Parent terms: is a autosomal recessive disease; is a osteogenesis imperfecta
